Organism: Arabidopsis thaliana
Source: AGRIS AtRegNet

Confirmed direct targets, PMID 25533953 (2):
- VND7 (vascular related NAC-domain protein 7)
- IRX6 (COBRA-like extracellular glycosyl-phosphatidyl inositol-anchored protein family)

Transcription factor: ERF104 (AT5G61600)
